# Relaxin receptors

Organism: Homo sapiens
Source: Harmonizome dataset Reactome Pathways 2024
Set type: pathway
Association: protein-pathway associations from curated pathways
Measurement: association by literature curation

Genes (8):
- INSL3 (insulin like 3)
- INSL5 (insulin like 5)
- RLN2 (relaxin 2)
- RLN3 (relaxin 3)
- RXFP1 (relaxin family peptide receptor 1)
- RXFP2 (relaxin family peptide receptor 2)
- RXFP3 (relaxin family peptide receptor 3)
- RXFP4 (relaxin family peptide/INSL5 receptor 4)

Link: https://reactome.org/PathwayBrowser/#/R-HSA-444821
